Disease: McCune-Albright syndrome
Species: Homo sapiens
Database: GenCC gene-disease validity submissions
Identifier: MONDO:0018919

Genes (1):
- GNAS (GNAS complex locus): strong (unknown, Ambry Genetics); strong (autosomal dominant, Labcorp Genetics (formerly Invitae)) PMID:274564 PMID:2549426; supportive (unknown, Orphanet) PMID:1594625; definitive (autosomal dominant, G2P) PMID:1594625 PMID:1944469
